# TG(16:0/22:5(4Z,7Z,10Z,13Z,16Z)/22:5(4Z,7Z,10Z,13Z,16Z))

Organism: Homo sapiens
Source: Harmonizome dataset HMDB Metabolites of Enzymes
Set type: metabolite
Association: protein-metabolite associations by manual literature curation
Measurement: association by literature curation

Genes (34):
- APOA1 (apolipoprotein A1)
- APOA4 (apolipoprotein A4)
- APOA5 (apolipoprotein A5)
- APOB (apolipoprotein B)
- APOC3 (apolipoprotein C3)
- APOE (apolipoprotein E)
- CD36 (CD36 molecule (CD36 blood group))
- CEL (carboxyl ester lipase)
- CES1 (carboxylesterase 1)
- CETP (cholesteryl ester transfer protein)
- CPT1A (carnitine palmitoyltransferase 1A)
- CPT1B (carnitine palmitoyltransferase 1B)
- CPT2 (carnitine palmitoyltransferase 2)
- DGAT1 (diacylglycerol O-acyltransferase 1)
- DGAT2 (diacylglycerol O-acyltransferase 2)
- LIPA (lipase A, lysosomal acid type)
- LIPC (lipase C, hepatic type)
- LIPE (lipase E, hormone sensitive type)
- LIPF (lipase F, gastric type)
- LIPG (lipase G, endothelial type)
- LPL (lipoprotein lipase)
- MGLL (monoglyceride lipase)
- MOGAT1 (monoacylglycerol O-acyltransferase 1)
- MOGAT2 (monoacylglycerol O-acyltransferase 2)
- MOGAT3 (monoacylglycerol O-acyltransferase 3)
- MTTP (microsomal triglyceride transfer protein)
- P4HB (prolyl 4-hydroxylase subunit beta)
- PLB1 (phospholipase B1)
- PNLIP (pancreatic lipase)
- PNLIPRP1 (pancreatic lipase related protein 1)
- PNLIPRP2 (pancreatic lipase related protein 2 (gene/pseudogene))
- PNPLA3 (patatin like domain 3, 1-acylglycerol-3-phosphate O-acyltransferase)
- PNPLA4 (patatin like domain 4, phospholipase and triacylglycerol lipase)
- SLC27A1 (solute carrier family 27 member 1)

Link: http://www.hmdb.ca/metabolites/HMDB44465
